# Tetrapoda

Organism: Gallus gallus
Source: miEAA, MirGeneDB node locus precursor

microRNAs (3):
gga-mir-1805, gga-mir-1662, gga-mir-383
